Organism: Homo sapiens
Source: Harmonizome dataset Achilles Cell Line Gene Essentiality Profiles
Set type: cell line
Association: gene-cell line associations by sensitivity of cell line to gene knockdown
Measurement: relative cell proliferation

Increased fitness (170):
PHLPP1 SLC4A7 RLIM DCLRE1B TMPRSS5 AMDHD2 HLA-C ELP1 RASSF2 FARS2 JMJD1C FBXL20 AGAP5 TFAP2E GNPTAB PABPC1 KRTAP10-5 USP14 PLS3 ZNF623 ZBTB45 ZNF16 FOXD1 RPS25 SPRED2
OGT ZBTB25 TMED7 ZFP36L2 OR8A1 ZNF124 EID2 KCNK10 PRDM1 ZNF234 RASA2 GRK5 QRFPR RAP2C ADI1 COPS5 AJAP1 H1-10 WDSUB1 KNDC1 RGS16 CABP4 TFDP2 RNF24 H3C10
EVX1 GPR78 HCAR1 ACSL4 RNF7 APAF1 IL16 PRKD1 SGPP2 P2RY10 CSNK2B MAST4 PSKH2 CERS5 SEC24B HASPIN GK2 NECTIN3 TRPM5 DSG4 INPP4B AP3D1 CTSB UBAC2 MDM2
VPREB1 DERA GARS1 ABCB11 PLPPR1 UNC5C EDAR EMX2 CNGB1 NDUFS1 ADAM29 LMO7 ARAP3 HNF1B GFUS PAN3 GLT8D1 SMARCA5 WNT1 POFUT1 PSME1 RAB17 INSRR GGPS1 ATP5F1A
ZNF595 SLC35H1 SLC30A1 MED19 ANK3 TRMT1 PCDHA13 TNFRSF19 RHOA ARPIN-AP3S2 IL17RC VANGL1 MS4A2 CCNDBP1 UHMK1 NHLH2 RPS29 GPRC5C PDLIM5 ING2 SRCAP MORF4L1 MCHR1 ACSL3 ZNF714
SCN5A ADAM28 RBM19 COQ8A SLC9A8 MINK1 ARF5 ZEB2 MYBBP1A DOP1A RBM25 PGM3 EEF1A1 RANBP9 MS4A6A MAX RTRAF ADCK5 ACO1 CXCL1 INSM1 KLF5 TBX5 PRRG4 CAMK1D
CYP3A43 LPCAT2 AGBL3 HSPA14 DNAH5 LAD1 CBS RNF145 CCDC146 SERPINA12 CHRNB1 C17orf75 HSD17B2 RBM26 MAPK9 PRDM10 TPK1 CDH13 DGKG GPR119

Decreased fitness (169):
PGK2, CIITA, DHRS13, MRC2, TLR5, RHOG, ITGB1, HCAR2, CAPN2, SLC41A1, MICAL2, PRSS30P, SYT1, EGFR, DRC8, SEMA6A, GAMT, INHBB, HAND2, TSHZ2, KIR2DS1, GAPDH, CCNB1, CPA1, TONSL,
ZNF563, KCTD8, RAPGEF1, H2AC11, PARP6, MMP13, BATF2, MPL, CACNG2, GUSBP4, CCR10, PRG2, CSGALNACT1, ELAVL1, UBE2E3, TNS1, TWIST1, LARGE1, PTPN11, PPFIA3, PRKCSH, ZFP36L1, AKAP9, HLA-DRB3, ITGA3,
GRINA, TUBB8, GZMM, FNDC3B, ZNF610, PIP4K2C, FBXO5, CDK2, H3-5, PM20D1, PDCD6IP, KIR2DS2, H2AC4, FBN2, ST6GALNAC4, CHEK2, FUS, RAD9A, CDKN1C, PKN3, NR0B2, ZBTB22, CNGA3, NEUROG2, LCK,
TTK, SCRT1, WDR33, TRAF3, PAQR3, GBA1, ZFYVE16, PRPF3, AGAP3, CDS1, POLR2H, RET, COL4A2, BTAF1, NAE1, TBC1D9B, MSC, CAPS2, UIMC1, ATP1A1, PCDHGA11, PPARG, ILK, CHD2, OAZ1,
UBE2L3, SHOX2, AEBP1, GABRB2, NCAPD2, WNT9B, L3MBTL1, XPNPEP3, IMPA2, ST7, YES1, DMAC2L, FBXW11, YAP1, NTRK1, FOXM1, SLC35B1, PAK2, NCOR1, SYT7, F11R, SEPTIN3, DCLK3, CFD, TNFRSF10D,
SRBD1, EN2, CPA2, GTF2A1, PEBP4, RAPGEFL1, MAP2, ARHGEF25, ZNF22, AGPS, IFT57, ARSJ, RAB23, PHKG1, NACA2, POU2F2, NOS2, AADAT, IL7, FDPS, COMT, UGT2A1, GSS, BST1, PPFIA2,
SLC10A5, MCM2, KCNE2, RGN, IFNA17, PMPCB, SLU7, NRGN, UBR1, CCNA2, PPP1R10, TGFBR3, RAX2, ALDH9A1, ARF1, RDH5, CNP, PRKCI, PLOD1

Set: MKN7
A immortal human stomach-derived cell line cell that has the characteristics: c-erbB-2 expressing gastric adenocarcinoma. Differentiated type. (Cell Line Ontology, CLO_0050805)
